Transcription factor: ZNF18 (zinc finger protein 18)
Species: Homo sapiens
Database: ChEA3 tissue library, adipose
Content: genes co-expressed with the factor in samples of this tissue

Co-expressed genes (300):
ZNF30, ZNF223, ZNF823, ALKBH3, ZNF502, CUTC, MTCP1, ZMAT2, ZCWPW1, ZNF461, ZFP69, NAE1, FSAF1, TMEM59, SLC25A12, MTM1, ZHX1-C8orf76, INTS14, NSMCE2, THUMPD2, IMPACT, PARN, TATDN3, NSMCE1, PHOSPHO2,
PHF7, TCFL5, PRUNE1, ZNF222, AIMP1, KLHL12, ABCB7, NUDT12, SLC35A1, HELQ, OVGP1, SLC35D2, TRIT1, BECN1, LETMD1, ZNF530, CAMLG, GNPAT, DHX40, ING3, RWDD3, CTNNBL1, PSME1, MAT2B, ZBTB49,
CCDC112, EIF2B3, NHEJ1, SHLD1, MTMR14, MBIP, PRIMPOL, FAM114A2, IFT46, DDX23, LRRC34, BBS4, WASHC3, GLE1, USP39, ZNF143, SLC10A7, SAAL1, OSER1, ZNF34, STX18, PIWIL4, NSL1, CCNB1IP1, TMEM219,
RP11-793H13.10, MIER1, VPS45, DCAF6, ZNF846, MAGOH, RAD17, ATG4A, UROD, TRAPPC13, SDCBP, ANGPTL5, TSLIG2, LRRC23, CCDC25, LYPLAL1, CEP44, PCTP, PPP1R36, QARS, COMMD3, GTF3C6, CREB3L4, VDAC3, DNAAF11,
ABHD6, SLC25A17, MBD4, RBM45, RCBTB2, PMS1, ING4, INTS9, ZNF833P, AIRIM, DDX24, CCDC47, CTPS2, OPTN, VRK1, ZNF227, HARS2, RMC1, RBM34, LBR, RAP1A, TRMT1L, SNRPD2, NAA16, TRPC3,
NAA50, PLRG1, FBXO38, DYRK4, CMTR1, TRIM34, ZNF700, APOBEC3H, RHOA, TMEM87A, ZFP1, BCCIP, NUP133, TOR1AIP1, UBE2F, CFAP61, RNFT1, LYLDT1, C11orf52, TPRKB, HTATIP2, THYN1, ASB9, EIF3L, MSL3,
ZBTB14, E2F6, TENT2, KRABD4, HTRA2, DPH7, MED7, NIF3L1, ELL3, PPP1R8, INTS8, RNF135, ALKBH8, ZBED8, ZNF133, RPGR, METTL4, DDX47, CCDC191, ERMARD, ZNF182, CETN3, LIPT2, EIF2D, POT1,
VBP1, TMIGD3, RCBTB1, GMPR2, KAT5, ADAMDEC1, RP11-1365D11.1, EPX, ARPC4-TTLL3, SNX17, SCML1, FBXO4, ZSWIM5, UFSP2, RALB, LOC102724594, RBM11, CGRRF1, SAMM50, AC068533.7, S100A6, DNAJA2, PKIG, ATP6AP2, KLHDC1,
CANX, AKAP7, FDXACB1, TDRKH, PBDC1, CHURC1-FNTB, ZNF420, NUP54, PCGF1, DERL2, TTC32, COP1, LAMTOR2, CBR4, IFT52, SCFD1, UBLCP1, PIP4P2, ZNF25, RMP64, ZNF622, DORIP1, TRAFD1, ZSCAN9, GOLGA5,
MTIF3, ZNF45, SLC6A2, MYNN, ZNF670, QNG1, ZNF569, EIF2B4, ANKRA2, CATSPER3, PAFAH2, IFT74, GTPBP10, RP11-343C2.11, CFAP36, KRABD1, MINDY3, PABIR2, ANAPC4, YWHABP2, THOC1, DHX40P1, SETD3, ZNF491, PEX1,
TMEM62, TDP2, ARMCX1, SLC25A3, AC002985.3, KRT17P5, FBXL5, RP3-369A17.6, CRBN, MAEL, PPWD1, GMDS, RPS16, CCDC62, MTERF2, RNF183, EIF2B5, RP11-169K16.8, AGK, SELENOS, C6orf118, MRPS22, TCN1, CTD-2026G22.1, WFDC9,
RNF141, VPS26A, ORMDL1, AQP7P3, FRA10AC1, MPO, DCTN2, RP5-874C20.8, PRRG2, PPM1M, MEAF6, SEPSECS, CDK5RAP1, UTP15, SPEM1, ZIM2, NT5C3AP1, ADPGK, MACO1, PIH1D1, ZNF343, EIF1, NKAPD1, SNX4, ELP3
